Disease: CORONARY ARTERY DISEASE, AUTOSOMAL DOMINANT, 1
Species: Homo sapiens
Database: DisGeNET, all sources
UMLS: C1842247
Class: Disease or Syndrome

Score 0.3 or more (1):
MEF2A

Score 0.1 to 0.3 (21):
CDKN2B, COL4A2, GOT1, IL6R, LIPA, LPA, FURIN, SMARCA4, TCF21, PLPP3, KCNK5, TOMM40, MORF4L1, MRAS, SMG6, ZC3HC1, CNNM2, WDR12, HHIPL1, PHACTR1, CDKN2B-AS1

Score below 0.1, mostly text-mined (3):
CAD, EDN1, PON1
